# regulation of mRNA 3'-end processing

Organism: Homo sapiens
Source: Harmonizome dataset GO Biological Process Annotations 2023
Set type: biological process
Association: gene-biological process associations from curated gene annotations
Measurement: association by literature curation

Any process that modulates the frequency, rate or extent of mRNA 3'-end processing, any process involved in forming the mature 3' end of an mRNA molecule. (Gene Ontology, GO_0031440)

Genes (12):
PAPOLA, ZC3H3, PEX2, ZFP36L1, LEO1, BARD1, CDC73, NCBP2, DHX36, CDK9, NCBP1, AHCYL1

Link: http://amigo.geneontology.org/amigo/term/GO_0031440
